increased mortality induced by gamma-irradiation
Mus musculus, Mouse Genome Informatics, Mammalian Phenotype annotations of single-gene genotypes

greater sensitivity to doses of ionizing radiation

Identifier: MP:0001658
Parent terms: is a increased mortality induced by ionizing radiation

Genes whose perturbation gives this phenotype (36):
- Abraxas1 (BRCA1 A complex subunit): Abraxas1<tm1.1Bwng>/Abraxas1<tm1.1Bwng> PMID:25066119
- Ang (angiogenin, ribonuclease, RNase A family, 5): Ang<tm1Dats>/Ang<tm1Dats> PMID:27518564
- Atm (ataxia telangiectasia mutated): Atm<tm1Awb>/Atm<tm1Awb> PMID:8689683; Atm<tm1Awb>/Atm<tm1Awb> PMID:15122331; Atm<tm1Awb>/Atm<tm1Awb> PMID:27798842
- Brca1 (breast cancer 1, early onset): Brca1<tm5.1Cxd>/Brca1<tm5.1Cxd> PMID:19996295
- Ccng1 (cyclin G1): Ccng1<tm1Noj>/Ccng1<tm1Noj> PMID:11423978
- Cops6 (COP9 signalosome subunit 6): Cops6<Gt(RRI087)Byg>/Cops6<+> PMID:21317535
- Ddx39b (DEAD box helicase 39b): Ddx39b<em1Cya>/Ddx39b<+> PMID:32989256
- Ewsr1 (Ewing sarcoma breakpoint region 1): Ewsr1<tm1Sblee>/Ewsr1<tm1Sblee> PMID:17415412
- Fus (fused in sarcoma): Fus<tm1(DDIT3)Dron>/Fus<tm1(DDIT3)Dron> PMID:10654943
- Gpx4 (glutathione peroxidase 4): Gpx4<tm1Prol>/Gpx4<+> PMID:12566075
- H2ax (H2A.X variant histone): H2ax<tm1Nus>/H2ax<tm1Nus> PMID:11934988
- Hmgn1 (high mobility group nucleosomal binding domain 1): Hmgn1<tm1Mbus>/Hmgn1<tm1Mbus> PMID:16061652; Hmgn1<tm1Mbus>/Hmgn1<+> PMID:16061652
- Ing1 (inhibitor of growth family, member 1): Ing1<tm1Avg>/Ing1<tm1Avg> PMID:16170338
- Kcnj8 (potassium inwardly-rectifying channel, subfamily J, member 8): Kcnj8<mydy>/Kcnj8<mydy> PMID:18026101
- Kmt2e (lysine (K)-specific methyltransferase 2E): Kmt2e<tm1.1Hjf>/Kmt2e<tm1.1Hjf> PMID:18952892
- Mcph1 (microcephaly, primary autosomal recessive 1): Mcph1<tm1.2Kali>/Mcph1<tm1.2Kali> PMID:20107607
- Mdm2 (MDM2 proto-oncogene): Mdm2<tm1Mep>/Mdm2<+> PMID:12509446; Mdm2<tm1Bay>/Mdm2<+> PMID:12509446
- Mre11a (MRE11A homolog A, double strand break repair nuclease): Mre11a<tm1.1Rchd>/Mre11a<tm1.1Rchd> PMID:21826105
- Mus81 (MUS81 structure-specific endonuclease subunit): Mus81<tm1Raz>/Mus81<tm1Raz> PMID:15205536
- Nabp2 (nucleic acid binding protein 2): Nabp2<tm1Schg>/Nabp2<tm1Schg> PMID:23459151
- Nbn (nibrin): Nbn<tm1Xu>/Nbn<tm1Xu> PMID:11889050; Nbn<tm1Zqw>/Nbn<+> PMID:14612522
- Ociad1 (OCIA domain containing 1): Ociad1<tm1.1Msin>/Ociad1<tm1.1Msin> PMID:30952670
- Parg (poly (ADP-ribose) glycohydrolase): Parg<tm1Zqw>/Parg<tm1Zqw> PMID:15282315
- Parp1 (poly (ADP-ribose) polymerase family, member 1): Parp1<tm1Jmdm>/Parp1<tm1Jmdm> PMID:9207086
- Parp2 (poly (ADP-ribose) polymerase family, member 2): Parp2<tm1Jmdm>/Parp2<tm1Jmdm> PMID:12727891
- Paxx (non-homologous end joining factor): Paxx<em1Spj>/Paxx<em1Spj> PMID:27798842
- Per2 (period circadian clock 2): Per2<tm1Brd>/Per2<tm1Brd> PMID:12372299
- Prkdc (protein kinase, DNA activated, catalytic polypeptide): Prkdc<Tg(INS-PDE2)5-1Lmb>/? PMID:10805749
- Rbm38 (RNA binding motif protein 38): Rbm38<tm1.1Xch>/Rbm38<tm1.1Xch> PMID:25512531
- Rnf8 (ring finger protein 8): Rnf8<Gt(RRR260)Byg>/Rnf8<Gt(RRR260)Byg> PMID:20385750; Rnf8<Gt(AS0574)Wtsi>/Rnf8<Gt(AS0574)Wtsi> PMID:20385750
- Rpl27a (ribosomal protein L27A): Rpl27a<Sfa>/Rpl27a<+> PMID:21674502
- Snai2 (snail family zinc finger 2): Snai2<tm1Look>/Snai2<tm1Look> PMID:12398892
- Trp53 (transformation related protein 53): Trp53<tm1.1Awbr>/Trp53<tm1.1Awbr> PMID:19779492
- Trp53bp1 (transformation related protein 53 binding protein 1): Trp53bp1<Gt(OST94324)Lex>/Trp53bp1<Gt(OST94324)Lex> PMID:12578828
- Uimc1 (ubiquitin interaction motif containing 1): Uimc1<Gt(RRN158)Byg>/Uimc1<Gt(RRN158)Byg> PMID:22539352
- Usp1 (ubiquitin specific peptidase 1): Usp1<tm1.1Ada>/Usp1<tm1.1Ada> PMID:19217432
